Transcription factor: SREBF2 (sterol regulatory element binding transcription factor 2)
Species: Homo sapiens
Database: ChEA3 tissue library, ovary
Content: genes co-expressed with the factor in samples of this tissue

Co-expressed genes (300):
PLK5, EEF1A1P10, CTB-25J19.1, RP11-501M7.1, RP11-611O2.2, ARAFP3, DMRT2, RP11-958N24.1, ST6GALNAC4P1, CTD-2313J17.3, CTB-31N19.4, KBTBD13, LDHAL6DP, GPR88, PRR36, CDHR2, CCNB1IP1P2, VPS25P1, ERAS, SNX33, EIF4A3P1, NR4A3, TNXA, FCRL2, GS1-124K5.9,
SHROOM2, RP1-37M3.8, CALM1P1, MMUT, SSH1, THAP12P9, NEK9, SLC16A11, LDC1P, ACSF2, RP11-411B10.5, NUTF2P5, PIN1P1, TBC1D3G, RP11-301G21.1, IL22RA1, RBM17P2, AP000445.1, ZBTB42, PLGRKT, CYP1A2, ABHD14A-ACY1, RP5-875H3.2, CAPN6, ARMH1,
RP11-958N24.2, GPR21, AC007394.3, MOBP, AMN, PMS2P3, ZNF398, CHST13, AMPD3, CTD-2046J7.1, CYLD, RP11-366M4.15, MITF, TBX4, XRCC1, NRG4, RP11-162P23.2, ASAP3, GPC6, SIK3, CTD-2275D10.2, MC2R, GPD1, DUSP22, FAM182B,
ABCG8, IRX3, AC111200.7, RP11-304F15.5, RP4-778K6.1, RP3-449O17.1, SARS2, C10orf53, DGAT1, GPR107, GPBAR1, KLF15, RBP4, FITM1, FAM169BP, BAK1P1, MIGA1, EIF4ENIF1, MRRF, DHODH, PRKAG1, DHFR2, NPHP3-ACAD11, RP11-205A8.3, CICP3,
VCX3A, OR52T1P, RPL21P42, H2AC3P, RP4-796I17.5, RP13-228J13.6, STX1A, ZNF83, RP11-693N9.2, CACFD1, PRMT7, ODAD4, HNRNPA3P9, DCAKD, PCSK4, ADCK1, RP5-972B16.2, IZUMO1R, UXS1, DAGLB, UBE2CP3, UGT1A1, REEP6, SREBF1, RP11-74M13.5,
PITPNM2, TSPAN19, APOA1, SOX5, DDRGK1, KHDC1L, MUC20, SLC43A1, ACSM2A, CEBPA, NMRK1, AC023491.2, ANKRD44, QRICH2, SALL4P5, ABO, SPATA2P1, ABCD1P2, FGL1, PIGS, CLEC4G, SLC25A47, TTPA, ASIP, TICAM1,
PWP2, RP11-274B21.4, BOK, MARK2P9, SERPINA3, MASP2, RP11-331G2.6, RP11-497H16.8, CCDC38, SPATC1, RP11-39E3.4, LRTM2, RP13-198D9.4, PPP1R3F, MICAL2, AGXT, GLUD2, C8A, SNX20, AC007899.3, SYNPO2L, SLC17A2, GPT, STIMATE, SERPINA4,
LECT2, SLC6A1, SLC27A5, RP11-1109M24.14, FAM20C, RBKS, TCAF1P1, C10orf71, GABBR2, EIF4EBP1P1, APOC1P1, MAPK10, ITIH4, ANG, JOSD2, RP11-312A15.1, POLR1G, VSIG8, DGKA, GTPBP1, HPR, ABCC6, ACTR5, NHSL2, GFRAL,
CCDC183, EXOC3L1, MRPL53, SAFB, TMEM37, VTN, AC005154.8, ASPDH, TOR4A, GCGR, PEDS1, AL137860.1, MMAB, SLC16A13, AP001258.5, EEF1AKMT3, PRICKLE3, MST1L, CICP24, NPBWR1, ALDH4A1, SUGP1, GATA6, APOC2, HJV,
STBD1, MARCHF5, OR7E99P, KIR2DS5, NEFM, IGSF23, FIBCD1, GABRD, EDDM3CP, CHRNA4, C3orf18, LSS, AC055733.1, SERPINF2, NOVA2, CYB561, EXOC3L4, CH507-152C13.3, TPGS2, EFNA2, ANP32E, UGT2B4, RP11-626I20.1, TOM1L2, RPL12P36,
MIGA2, HS6ST1P1, H3P4, CTB-50L17.14, ARG1, SLC30A1, AC010878.3, CNKSR1, ASL, ZNF484, NRXN1, MBOAT4, NAP1L4, LOC102724560, IFITM10, AC138649.1, SIGLEC7, BIN1, PCSK6, ZCCHC14, TFR2, TMEM184B, EGFEM1P, DRD5P1, ECHDC2,
LDHD, PPT2-EGFL8, AOC3, WFDC1, TAS2R15P, CH507-9B2.5, LRRC8A, GLYCTK, NAXD, CYLC2, NFIC, ATF5, SUN2, TMUB2, TSSK4, EPN2, HINT3, HRG, SLC13A5, ITIH1, LTBP3, ADRB3, NAGS, CDHR5, AKT1
